GO term: S-adenosyl-L-methionine binding
Species: Pseudomonas aeruginosa PAO1
Database: Gene Ontology annotations
Description: Binding to S-adenosyl-L-methionine.
Identifier: GO:1904047
Parent terms: is a cation binding; is a sulfur compound binding
Aspect: molecular function
Evidence codes: IDA direct assay; IEA electronic annotation

Genes annotated directly (1):
- phzM (phenazine-specific methyltransferase): enables, IDA PMID:17253782

Genes annotated directly: enables, IEA (5):
pqqE PA0775 moaA2 moaA1 PA0975
